PERPHENAZINE
Homo sapiens, Harmonizome dataset DGIdb Drug Targets 2026

A member of the class of phenothiazines that is phenothiazine having a chloro substituent at the 2-position and a 3-[4-(2-hydroxyethyl)piperazin-1-yl]propyl group at the N-10 position. (Chemical Entities of Biological Interest Ontology, CHEBI_8028)

Link: https://dgidb.org/results?searchType=drug&searchTerms=PERPHENAZINE
Set type: drug
Association: protein-drug associations by data aggregation and curation
Measurement: association by data aggregation

Genes (25):
- MCPH1 (microcephalin 1)
- SKOR2 (SKI family transcriptional corepressor 2)
- MAML3 (mastermind like transcriptional coactivator 3)
- CDH13 (cadherin 13)
- PRKCE (protein kinase C epsilon)
- UBE2N (ubiquitin conjugating enzyme E2 N)
- DRD2 (dopamine receptor D2)
- RGS4 (regulator of G protein signaling 4)
- DRD1 (dopamine receptor D1)
- HTR6 (5-hydroxytryptamine receptor 6)
- THPO (thrombopoietin)
- HTR7 (5-hydroxytryptamine receptor 7)
- CYP2D6 (cytochrome P450 family 2 subfamily D member 6 (gene/pseudogene))
- RAD52 (RAD52 DNA repair protein)
- MPHOSPH8 (M-phase phosphoprotein 8)
- HTR2C (5-hydroxytryptamine receptor 2C)
- MTOR (mechanistic target of rapamycin kinase)
- CBX1 (chromobox 1)
- HRH1 (histamine receptor H1)
- HTR2A (5-hydroxytryptamine receptor 2A)
- ATXN2 (ataxin 2)
- KCNH2 (potassium voltage-gated channel subfamily H member 2)
- TP53 (tumor protein p53)
- GMNN (geminin DNA replication inhibitor)
- CYP1A2 (cytochrome P450 family 1 subfamily A member 2)
